# PMC6918595-12864 2019 6353 MOESM2 ESM.xlsx-DEPs Up-Gene

Organism: Homo sapiens
Source: Enrichr library Rummagene signatures
Set type: gene sets mined from supplementary tables of open-access papers
Resource: https://rummagene.com/

Labelled up (35):
- TAGLN (transgelin)
- MYL9 (myosin light chain 9)
- H1-3 (H1.3 linker histone, cluster member)
- TRIM29 (tripartite motif containing 29)
- PTK7 (protein tyrosine kinase 7 (inactive))
- CPB2 (carboxypeptidase B2)
- C2 (complement C2)
- FGA (fibrinogen alpha chain)
- CNN1 (calponin 1)
- MAOA (monoamine oxidase A)
- TPM2 (tropomyosin 2)
- PTGFRN (prostaglandin F2 receptor inhibitor)
- SERPINA7 (serpin family A member 7)
- TNS1 (tensin 1)
- ANXA8 (annexin A8)
- HPGD (15-hydroxyprostaglandin dehydrogenase)
- SULT2A1 (sulfotransferase family 2A member 1)
- CALD1 (caldesmon 1)
- CPS1 (carbamoyl-phosphate synthase 1)
- LAMB2 (laminin subunit beta 2)
- PTGIS (prostaglandin I2 synthase)
- TGFBI (transforming growth factor beta induced)
- ANXA8L1 (annexin A8 like 1)
- SORT1 (sortilin 1)
- RERG (RAS like estrogen regulated growth inhibitor)
- HSPA12A (heat shock protein family A (Hsp70) member 12A)
- FBLN5 (fibulin 5)
- C6 (complement C6)
- S100A6 (S100 calcium binding protein A6)
- HAPLN1 (hyaluronan and proteoglycan link protein 1)
- FBN1 (fibrillin 1)
- BASP1 (brain abundant membrane attached signal protein 1)
- COL3A1 (collagen type III alpha 1 chain)
- CAVIN3 (caveolae associated protein 3)
- CLU (clusterin)

Study: PMC6918595
